decreased susceptibility to ischemic brain injury
Mus musculus, Mouse Genome Informatics, Mammalian Phenotype annotations of single-gene genotypes

less severe response, such as decreased incidence and/or size of necrotic tissue, to lack of adequate blood flow resulting from trauma or disease, to support the normal functioning of all or part of the brain compared to controls

Identifier: MP:0006059
Synonyms: decreased susceptibility to ischaemic brain injury; increased resistance to ischaemic brain injury; increased resistance to ischemic brain injury; reduced susceptibility to ischaemic brain injury; reduced susceptibility to ischemic brain injury
Parent terms: is a abnormal response to CNS ischemic injury; is a decreased susceptibility to injury; is a decreased response to brain injury
Child terms with annotated genes: decreased cerebral infarct size (35)

Genes whose perturbation gives this phenotype (26):
- Tlr4 (toll-like receptor 4): Tlr4<Lps-d>/Tlr4<Lps-d> PMID:17188246
- Stim2 (stromal interaction molecule 2): Stim2<tm1Beni>/Stim2<tm1Beni> PMID:19843959
- Cst3 (cystatin C): Cst3<tm1Karl>/Cst3<tm1Karl> PMID:15450354
- Ucp2 (uncoupling protein 2 (mitochondrial, proton carrier)): Ucp2<tm1Rcq>/Ucp2<tm1Rcq> PMID:15147521
- Pacc1 (proton activated chloride channel 1): Pacc1<em1.1Zzq>/Pacc1<em1.1Zzq> PMID:31023925
- Pla2g4a (phospholipase A2, group IVA (cytosolic, calcium-dependent)): Pla2g4a<tm1Jvb>/Pla2g4a<tm1Jvb> PMID:9403693
- Pld1 (phospholipase D1): Pld1<tm3Mafr>/Pld1<tm3Mafr> PMID:20051593
- Nos1 (nitric oxide synthase 1, neuronal): Nos1<tm1Plh>/Nos1<tm1Plh> PMID:11062295
- Nox4 (NADPH oxidase 4): Nox4<tm1.1Hwsc>/Nox4<tm1.1Hwsc> PMID:20877715
- Panx2 (pannexin 2): Panx2<tm1.1Mony>/Panx2<tm1.1Mony> PMID:22147915
- F11 (coagulation factor XI): F11<tm1Gjb>/F11<tm1Gjb> PMID:16533887
- Enoph1 (enolase-phosphatase 1): Enoph1<em1Zhgy>/Enoph1<em1Zhgy> PMID:37075968
- Dapk1 (death associated protein kinase 1): Dapk1<Gt(IST12766D5)Tigm>/Dapk1<Gt(IST12766D5)Tigm> PMID:20141836
- Mmp9 (matrix metallopeptidase 9): Mmp9<tm1Tvu>/Mmp9<tm1Tvu> PMID:11129784
- Hsph1 (heat shock 105kDa/110kDa protein 1): Hsph1<tm1Kzn>/Hsph1<tm1Kzn> PMID:18658041
- Esm1 (endothelial cell-specific molecule 1): Esm1<tm1.1Rha>/Esm1<tm1.1Rha> PMID:25057127
- Mir326 (microRNA 326): Mir326<em1Qiuj>/Mir326<em1Qiuj> PMID:38909535
- Mapk8ip1 (mitogen-activated protein kinase 8 interacting protein 1): Mapk8ip1<tm1Plhn>/Mapk8ip1<tm1Plhn> PMID:14515362
- Adora2a (adenosine A2a receptor): Adora2a<tm1Jfc>/Adora2a<tm1Jfc> PMID:10531422
- Snta1 (syntrophin, acidic 1): Snta1<tm1Scf>/Snta1<tm1Scf> PMID:12578959
- Aqp4 (aquaporin 4): Aqp4<tm1Ask>/Aqp4<tm1Ask> PMID:10655103
- Apold1 (apolipoprotein L domain containing 1): Apold1<tm1Pfw>/Apold1<tm1Pfw> PMID:22681709
- Unc13d (unc-13 homolog D): Unc13d<tm1(KOMP)Vlcg>/Unc13d<tm1(KOMP)Vlcg> PMID:23659589
- Folh1 (folate hydrolase 1): Folh1<tm1Nle>/Folh1<tm1Nle> PMID:16190866
- Gpx3 (glutathione peroxidase 3): Gpx3<tm1Jlos>/Gpx3<tm1Jlos> PMID:21518981
- Vwf (Von Willebrand factor): Vwf<tm1Wgr>/Vwf<tm1Wgr> PMID:19182208

Further genes annotated to more specific terms (18):
- Apoe (apolipoprotein E)
- C3 (complement component 3)
- Cd40 (CD40 antigen)
- Cd40lg (CD40 ligand)
- Cx3cl1 (C-X3-C motif chemokine ligand 1)
- Egr1 (early growth response 1)
- F12 (coagulation factor XII (Hageman factor))
- Herpud1 (homocysteine-inducible, endoplasmic reticulum stress-inducible, ubiquitin-like domain member 1)
- Il18 (interleukin 18)
- Itgam (integrin alpha M)
- Nbeal2 (neurobeachin-like 2)
- Nos2 (nitric oxide synthase 2, inducible)
- Olfm1 (olfactomedin 1)
- Plat (plasminogen activator, tissue)
- Ppif (peptidylprolyl isomerase F (cyclophilin F))
- Ptgs2 (prostaglandin-endoperoxide synthase 2)
- Serpinf2 (serine (or cysteine) peptidase inhibitor, clade F, member 2)
- Tlr2 (toll-like receptor 2)
